Disease: granular corneal dystrophy type I
Species: Homo sapiens
Database: GenCC gene-disease validity submissions
Identifier: MONDO:0007377

Genes (1):
- TGFBI (transforming growth factor beta induced): strong (autosomal dominant, Labcorp Genetics (formerly Invitae)) PMID:1079207 PMID:9054935; supportive (autosomal dominant, Orphanet) PMID:21264234; definitive (autosomal dominant, G2P) PMID:8044658 PMID:8136834
